Organism: Homo sapiens
Source: Probes & Drugs

Targets (10):
- CHEK1 (checkpoint kinase 1): biochemical pActivity 5.33
- NEK2 (NIMA related kinase 2): inhibitor; covalent; biochemical pActivity 6.85
- RPS6KB1 (ribosomal protein S6 kinase B1): biochemical pActivity 5.57
- CCNA2 (cyclin A2): biochemical pActivity 6.08
- CDK9 (cyclin dependent kinase 9): biochemical pActivity 4.38
- CDK1 (cyclin dependent kinase 1): biochemical pActivity 5.02
- CDK7 (cyclin dependent kinase 7): biochemical pActivity 4.44
- CHEK2 (checkpoint kinase 2): biochemical pActivity 5.58
- PLK1 (polo like kinase 1): biochemical pActivity 4.47
- CDK2 (cyclin dependent kinase 2): biochemical pActivity 6.08

Compound: PD195223
